cancercell
Homo sapiens, Harmonizome dataset GeneRIF Biological Term Annotations

Set type: biological term
Association: gene-biological term associations from literature-supported statements describing functions of genes
Measurement: association by literature curation

Genes (7):
- AR (androgen receptor)
- CDK1 (cyclin dependent kinase 1)
- DNAJB4 (DnaJ heat shock protein family (Hsp40) member B4)
- EZH2 (enhancer of zeste 2 polycomb repressive complex 2 subunit)
- KLK5 (kallikrein related peptidase 5)
- MDM2 (MDM2 proto-oncogene)
- PTPRA (protein tyrosine phosphatase receptor type A)
